RCOR3
Homo sapiens, Enrichr library Transcription Factor PPIs

Set type: proteins that physically interact with the named protein or belong to its complex

Genes (16):
ELAVL1 HDAC2 MYC GSE1 HDAC1 NINL MTA3 DYNLL1 UBC KDM1A CEP70 NECAB2 APP SUMO2 KRT15 YWHAQ
